Organism: Mus musculus
Source: Rat Genome Database disease ontology annotations
Evidence codes: IAGP association of genotype and phenotype; ISO sequence orthology

Genes annotated directly (1):
- Flg (filaggrin): IAGP from MouseDO; ISO from CTD | susceptibility, ISO from OMIM

Disease: atopic dermatitis 2
An atopic dermatitis conferred by variation in the FLG gene on chromosome 1q21.
Identifier: DOID:0110098
Synonyms: ATOD2
Parent terms: is a atopic dermatitis
